# brain (part 1 of 9)

Organism: Danio rerio
Source: Alliance of Genome Resources curated wild-type expression
Aspect: zebrafish anatomy
Further genes annotated only to more specific terms: 2535

Cavitated compound organ which is comprised of gray and white matter and surrounds the cerebral ventricular system.

Genes expressed here (3549):
- aanat1: (Adult, RT-PCR) PMID:27179881
- aanat2: (Adult, RT-PCR) PMID:27179881
- abca1a: (Larval:Day 5, RT-PCR) PMID:40767573
- abca5: (Hatching:Long-pec, RNA in situ); (Pharyngula:High-pec, RNA in situ)
- abcb4: (Adult, RT-PCR) PMID:37674192
- abcc1: (Adult, RNA in situ) PMID:20842442; (Adult, RT-PCR) PMID:20842442
- abcc12: (Larval:Day 5, RNA in situ) PMID:33771553
- abcc4 (ATP binding cassette subfamily C member 4 (PEL blood group)): (Pharyngula:Prim-5, RNA in situ) PMID:25478949; (Adult, RT-PCR) PMID:25478949
- abcc5: (Hatching:Long-pec, RNA in situ) PMID:20869459; (Larval:Day 4, RNA in situ) PMID:20869459; 2 more
- abcg1: (Larval:Day 5, RT-PCR) PMID:40767573; (Larval:Day 5, immunohistochemistry) PMID:40767573; 1 more
- abcg4a: (Larval:Day 5, RT-PCR) PMID:40767573
- abch1 (ATP-binding cassette, sub-family H, member 1): (Adult, RT-PCR) PMID:19926124
- abhd12 (abhydrolase domain containing 12, lysophospholipase): (Adult, RT-PCR) PMID:27890673; (Larval:Day 5, RNA in situ) PMID:27890673
- abhd3: (Pharyngula:High-pec, RNA in situ); (Larval:Day 5, RNA in situ); 1 more
- acat2: (Larval:Day 5, RT-PCR) PMID:37119330
- acd: (Pharyngula:Prim-5, RNA in situ) PMID:35667242; (Hatching:Long-pec, RNA in situ) PMID:35667242; 1 more
- ace: (Adult, RT-PCR) PMID:38891786; (Adult, RT-PCR) PMID:34880395
- ace2: (Adult, RT-PCR) PMID:40813900; (Adult, RT-PCR) PMID:34880395
- ache: (Adult, RNA in situ) PMID:17022405; (Larval:Day 6, RNA in situ) PMID:32948826; 4 more
- ackr4a: (Adult, RT-PCR) PMID:19022503
- acmsd: (Adult, RT-PCR) PMID:40346140
- acox1: (Larval:Day 5, RNA in situ) PMID:17090698; (Hatching:Long-pec, RNA in situ) PMID:17090698; 3 more
- acsl1a: (Adult, RT-PCR) PMID:24330521
- acsl2: (Adult, RT-PCR) PMID:24330521
- acsl3a: (Adult, RT-PCR) PMID:24330521
- acsl3b: (Adult, RT-PCR) PMID:24330521
- acsl4a: (Adult, RT-PCR) PMID:24330521
- acsl4b: (Adult, RT-PCR) PMID:24330521
- acsl5: (Adult, RT-PCR) PMID:24330521
- acsl6: (Adult, RT-PCR) PMID:24330521
- acta1a: (Larval:Day 5, RNA in situ); (Pharyngula:Prim-5, RNA in situ); 1 more
- actb1: (Adult, RT-PCR) PMID:17698255; (Adult, RT-PCR) PMID:17950365
- actb2: (Adult, mass spec) PMID:24123299; (Adult, RT-PCR) PMID:28514663; 1 more
- actc1a: (Adult, RT-PCR) PMID:22507199
- actn1: (Pharyngula:Prim-5, RNA in situ) PMID:22253474
- actn4: (Pharyngula:Prim-5, RNA in situ) PMID:22253474
- actr10: (Larval:Day 5, RNA in situ) PMID:28414272; (Pharyngula:Prim-15, RNA in situ) PMID:28414272; 1 more
- acvr1l: (Pharyngula:Prim-5, RNA in situ) PMID:9566954
- acvr2aa: (Pharyngula:Prim-5, RNA in situ) PMID:15977175; (Hatching:Long-pec, RNA in situ) PMID:15977175
- acvr2ba: (Adult, RT-PCR) PMID:10459865
- ada: (Adult, RT-PCR) PMID:21603935; (Adult, RT-PCR) PMID:21907764; 1 more
- ada2a: (Adult, RT-PCR) PMID:21907764; (Adult, RT-PCR) PMID:17950365
- ada2b: (Adult, RT-PCR) PMID:17950365; (Adult, RT-PCR) PMID:21907764
- adamts10: (Adult, RT-PCR) PMID:25879701
- adamts12: (Adult, RT-PCR) PMID:25879701
- adamts14: (Adult, RT-PCR) PMID:25879701
- adamts15a (ADAM metallopeptidase with thrombospondin type 1 motif, 15a): (Adult, RT-PCR) PMID:25879701
- adamts16: (Larval:Protruding-mouth, RNA in situ) PMID:29625437; (Pharyngula:Prim-5, RNA in situ) PMID:29625437; 2 more
- adamts17: (Adult, RT-PCR) PMID:25879701
- adamts18: (Adult, RT-PCR) PMID:25879701
- adamts2a (ADAM metallopeptidase with thrombospondin type 1 motif, 2a): (Adult, RT-PCR) PMID:25879701
- adamts3: (Hatching:Long-pec, RNA in situ) PMID:28385905; (Adult, RT-PCR) PMID:25879701
- adamts5: (Adult, RT-PCR) PMID:25879701
- adamts6: (Adult, RT-PCR) PMID:25879701
- adamts7: (Adult, RT-PCR) PMID:25879701
- adamts8a (ADAM metallopeptidase with thrombospondin type 1 motif, 8a): (Adult, RT-PCR) PMID:25879701
- adamts9: (Larval:Days 7-13, RNA in situ) PMID:33290818; (Adult, RNA in situ) PMID:25879701
- adap2: (Adult, RT-PCR) PMID:24711647
- adar: (Larval:Day 6, RNA in situ) PMID:26637167; (Hatching:Long-pec, RNA in situ) PMID:26637167
- adarb1a: (Hatching:Long-pec, RNA in situ) PMID:26637167; (Larval:Day 6, RNA in situ) PMID:26637167
- adarb1b: (Larval:Day 6, RNA in situ) PMID:26637167; (Hatching:Long-pec, RNA in situ) PMID:26637167
- adarb2: (Hatching:Long-pec, RNA in situ) PMID:26637167; (Larval:Day 6, RNA in situ) PMID:26637167
- adcy1a: (Adult, RNA-seq) PMID:37065761; (Adult, RT-PCR) PMID:37065761
- adcy5: (Larval:Day 4, RNA in situ) PMID:19571131; (Larval:Day 6, RNA in situ) PMID:19571131; 2 more
- adcyap1a: (Pharyngula:Prim-15, RNA in situ) PMID:12483690; (Hatching:Long-pec, RNA in situ) PMID:12483690; 2 more
- adcyap1b: (Adult, RT-PCR) PMID:31031705
- adcyap1r1a: (Adult, RT-PCR) PMID:18757498; (Adult, RT-PCR) PMID:15713535; 1 more
- adcyap1r1b: (Adult, RT-PCR) PMID:31031705
- add1: (Larval:Day 5, RNA in situ)
- adgra1a: (Adult, RT-PCR) PMID:25715737
- adgra1b: (Adult, RT-PCR) PMID:25715737
- adgrb1a: (Adult, RT-PCR) PMID:25715737; (Hatching:Long-pec, RNA in situ); 2 more
- adgrb1b: (Adult, RT-PCR) PMID:25715737
- adgrb2: (Adult, RT-PCR) PMID:25715737
- adgrb3: (Adult, RT-PCR) PMID:25715737
- adgrd1 (adhesion G protein-coupled receptor D1): (Adult, RT-PCR) PMID:25715737
- adgrd2: (Adult, RT-PCR) PMID:25715737
- adgre13: (Adult, RT-PCR) PMID:25715737
- adgre14: (Adult, RT-PCR) PMID:25715737
- adgre5a: (Adult, RT-PCR) PMID:25715737
- adgre5b.1: (Adult, RT-PCR) PMID:25715737
- adgre5b.2: (Adult, RT-PCR) PMID:25715737
- adgre5b.3: (Adult, RT-PCR) PMID:25715737
- adgre7 (adhesion G protein-coupled receptor E7): (Adult, RT-PCR) PMID:25715737
- adgre8: (Adult, RT-PCR) PMID:25715737
- adgrf10: (Adult, RT-PCR) PMID:25715737
- adgrf7: (Adult, RT-PCR) PMID:25715737
- adgrg1: (Adult, RT-PCR) PMID:25715737
- adgrg11: (Adult, RT-PCR) PMID:25715737
- adgrg2a: (Adult, RT-PCR) PMID:25715737
- adgrg3: (Adult, RT-PCR) PMID:25715737
- adgrg4a: (Adult, RT-PCR) PMID:25715737
- adgrg6: (Adult, RT-PCR) PMID:19745155
- adgrg7.2: (Adult, RT-PCR) PMID:25715737
- adgrl1a: (Adult, RT-PCR) PMID:25715737
- adgrl1b (adhesion G protein-coupled receptor L1b): (Adult, RT-PCR) PMID:25715737
- adgrl2a: (Pharyngula:Prim-5, RNA in situ); (Adult, RT-PCR) PMID:25715737
- adgrl2b.1 (adhesion G protein-coupled receptor L2b, tandem duplicate 1): (Adult, RT-PCR) PMID:25715737
- adgrl3.1: (Adult, RT-PCR) PMID:25715737
- adgrl4 (adhesion G protein-coupled receptor L4): (Adult, RT-PCR) PMID:25715737
- adgrv1: (Adult, RT-PCR) PMID:25715737
- adipoqb: (Adult, RT-PCR) PMID:18489000
- adipor1a: (Adult, RT-PCR) PMID:30843204; (Adult, RT-PCR) PMID:18489000
- adipor1b (adiponectin receptor 1b): (Adult, RT-PCR) PMID:30843204; (Adult, RT-PCR) PMID:18489000
- adipor2: (Adult, RT-PCR) PMID:30843204; (Adult, RT-PCR) PMID:18489000
- adora1b: (Adult, RT-PCR) PMID:25421208; (Adult, RT-PCR) PMID:21603935
- adora2aa: (Adult, RT-PCR) PMID:25421208; (Adult, RT-PCR) PMID:21603935
- adora2ab: (Adult, RT-PCR) PMID:21603935; (Adult, RT-PCR) PMID:25421208
- adora2b: (Larval:Day 5, RNA in situ) PMID:19070682; (Adult, RT-PCR) PMID:21603935; 3 more
- adpgk: (Adult, RT-PCR) PMID:19087890
- adpgk2: (Adult, RT-PCR) PMID:19087890
- adra1bb: (Larval:Day 5, RNA in situ)
- adra2a: (Adult, RT-PCR) PMID:16000146
- adra2b: (Adult, RT-PCR) PMID:16000146
- adra2c: (Adult, RT-PCR) PMID:16000146
- adra2da: (Adult, RT-PCR) PMID:16000146
- adra2db: (Adult, RT-PCR) PMID:16000146
- adrb1: (Larval:Protruding-mouth, RNA in situ) PMID:21490253; (Adult, RT-PCR) PMID:19540320; 1 more
- adrb2a: (Adult, RT-PCR) PMID:19540320; (Adult, RT-PCR) PMID:21490253; 1 more
- adrb2b (adrenoceptor beta 2, surface b): (Adult, RT-PCR) PMID:21490253; (Larval:Protruding-mouth, RNA in situ) PMID:21490253
- adrb3a: (Adult, RT-PCR) PMID:19540320
- adrb3b: (Adult, RT-PCR) PMID:19540320
- afap1: (Pharyngula:Prim-15, RNA in situ); (Pharyngula:Prim-5, RNA in situ); 5 more
- agbl2: (Hatching:Long-pec, RNA in situ) PMID:24743595
- agbl5: (Hatching:Long-pec, RNA in situ) PMID:24743595; (Hatching:Long-pec, RNA in situ); 2 more
- agfg2: (Hatching:Long-pec, RNA in situ); (Pharyngula:High-pec, RNA in situ)
- aggf1: (Adult, RT-PCR) PMID:23197652; (Hatching:Long-pec, RNA in situ) PMID:23197652
- ago1 (argonaute RISC component 1): (Adult, RT-PCR) PMID:21556854
- ago2: (Pharyngula:Prim-5, RNA in situ) PMID:20448148; (Adult, RT-PCR) PMID:21556854
- ago3a: (Adult, RT-PCR) PMID:21556854
- ago3b: (Adult, RT-PCR) PMID:21556854
- ago4: (Adult, RT-PCR) PMID:21556854
- agr2: (Larval:Protruding-mouth, RNA in situ) PMID:25059688
- agrn: (Hatching:Long-pec, RNA in situ); (Adult, RT-PCR) PMID:17937501; 3 more
- agrp: (Adult, RT-PCR) PMID:20980662; (Adult, RT-PCR) PMID:31882937; 3 more
- agt: (Adult, RT-PCR) PMID:34880395
- agtpbp1: (Hatching:Long-pec, RNA in situ) PMID:24743595; (Hatching:Long-pec, RNA in situ) PMID:24022483; 2 more
- agtr1a: (Adult, RT-PCR) PMID:34880395
- agtr1b: (Adult, RT-PCR) PMID:34880395
- agtr2: (Adult, RT-PCR) PMID:34880395
- ahi1: (Pharyngula:Prim-5, RNA in situ) PMID:30949029; (Hatching:Pec-fin, RNA in situ) PMID:30949029; 3 more
- ahr1a: (Adult, RNA in situ) PMID:19646228
- ahr2: (Adult, RT-PCR) PMID:12130674
- ahsa1a: (Adult, RT-PCR) PMID:35830921
- ahsa1b: (Adult, RT-PCR) PMID:35830921
- aida: (Pharyngula:Prim-5, RNA in situ) PMID:17681137
- aipl1: (Larval:Protruding-mouth, RNA in situ) PMID:28378769
- akap12b: (Segmentation:14-19 somites, RNA in situ)
- akr1a1a: (Adult, RT-PCR) PMID:34278746
- akr1a1b: (Adult, RT-PCR) PMID:33251496
- akt1: (Adult, western) PMID:33279959; (Adult, RT-PCR) PMID:33279959
- akt2: (Adult, RT-PCR) PMID:28132765
- alcamb: (Larval:Day 5, RNA in situ); (Pharyngula:Prim-5, RNA in situ); 4 more
- aldh18a1: (Pharyngula:Prim-25, RNA in situ); (Pharyngula:Prim-5, RNA in situ)
- aldh1a2: (Adult, RT-PCR) PMID:25966166
- aldh1a3: (Adult, RT-PCR) PMID:25966166
- aldh2.1: (Adult, RT-PCR) PMID:17312945; (Adult, western) PMID:15703303
- aldh2.2 (aldehyde dehydrogenase 2 family member, tandem duplicate 2): (Adult, RT-PCR) PMID:17312945
- aldh3a1: (Adult, RT-PCR) PMID:32980661
- aldh7a1: (Pharyngula:Prim-5, RNA in situ) PMID:25004007
- aldoaa: (Larval:Day 5, RNA in situ); (Pharyngula:Prim-25, RNA in situ); 6 more
- aldocb: (Adult, mass spec) PMID:24123299; (Pharyngula:Prim-25, RNA in situ); 3 more
- alk: (Adult, RT-PCR) PMID:23667670
- alkbh3: (Larval:Protruding-mouth, RNA in situ) PMID:35277482; (Hatching:Long-pec, RNA in situ) PMID:35277482; 1 more
- alpl: (Adult, RT-PCR) PMID:32770041
- ambra1a: (Adult, RT-PCR) PMID:37106439; (Pharyngula:Prim-5, RNA in situ) PMID:23348054
- ambra1b: (Adult, RT-PCR) PMID:37106439
- amer1: (Adult, RT-PCR) PMID:31290212
- amer2 (APC membrane recruitment protein 2): (Adult, RT-PCR) PMID:31290212
- amer3: (Adult, RT-PCR) PMID:31290212
- amfra: (Larval:Day 4, RNA in situ) PMID:25064675; (Larval:Day 5, RNA in situ) PMID:25064675; 1 more
- amigo1 (adhesion molecule with Ig like domain 1): (Hatching:Long-pec, RNA in situ); (Pharyngula:Prim-15, RNA in situ); 3 more
- amph: (Pharyngula:Prim-5, RNA in situ); (Adult, RT-PCR) PMID:26927518; 5 more
- and1: (Larval:Protruding-mouth, RNA in situ) PMID:20574421
- and2: (Hatching:Long-pec, RNA in situ) PMID:20574421
- angpt1: (Hatching:Long-pec, RNA in situ) PMID:38235293; (Larval:Day 6, RNA in situ) PMID:26108626
- angptl1a: (Adult, RT-PCR) PMID:15939380
- angptl6: (Adult, RT-PCR) PMID:15939380
- ankef1a: (Adult, RT-PCR) PMID:31520739; (Larval:Day 5, RNA in situ) PMID:31520739; 1 more
- ankef1b: (Larval:Day 4, RNA in situ) PMID:31520739; (Adult, RT-PCR) PMID:31520739; 1 more
- ankha: (Larval:Day 4, RNA in situ) PMID:39311118; (Larval:Protruding-mouth, RNA in situ) PMID:39311118
- ankhb: (Larval:Day 4, RNA in situ) PMID:39311118; (Larval:Protruding-mouth, RNA in situ) PMID:39311118
- anln: (Pharyngula:Prim-5, RNA in situ) PMID:25655700
- anos1a: (Adult, RNA in situ) PMID:22472058
- anos1b: (Adult, RNA in situ) PMID:22472058
- ap1b1: (Pharyngula:Prim-5, RNA in situ) PMID:23593334; (Hatching:Long-pec, RNA in situ) PMID:23593334
- ap1m1: (Adult, RT-PCR) PMID:20652956; (Pharyngula:Prim-5, RNA in situ) PMID:20652956; 1 more
- apcdd1l: (Pharyngula:Prim-5, RNA in situ) PMID:32320685; (Pharyngula:Prim-15, RNA in situ) PMID:32320685
- apln: (Adult, RT-PCR) PMID:30631305; (Adult, RT-PCR) PMID:31882937
- aplnra: (Adult, RT-PCR) PMID:31882937; (Adult, RT-PCR) PMID:30631305
- aplnrb: (Adult, RT-PCR) PMID:30631305
- aplp1: (Adult, RT-PCR) PMID:38789273; (Hatching:Long-pec, RNA in situ) PMID:34958801
- aplp2: (Adult, RT-PCR) PMID:38789273; (Adult, RT-PCR) PMID:22275008; 1 more
- apoea: (Adult, RNA in situ) PMID:27234028; (Adult, RT-PCR) PMID:33986646
- apoeb: (Juvenile:Days 45-89, RT-PCR) PMID:35243238; (Adult, RT-PCR) PMID:40305757; 14 more
- apol1: (Adult, RT-PCR) PMID:27138898; (Adult, immunohistochemistry) PMID:27138898
- appa: (Adult, RNA-seq) PMID:33386808; (Adult, RNA in situ) PMID:27234028; 6 more
- appb: (Hatching:Pec-fin, RNA in situ) PMID:18284334; (Segmentation:10-13 somites, RNA in situ) PMID:11862463; 9 more
- aqp10a (aquaporin 10a): (Pharyngula:Prim-5, RNA in situ) PMID:30951885; (Segmentation:14-19 somites, RNA in situ) PMID:30951885
- aqp10b (aquaporin 10b): (Pharyngula:Prim-15, RNA in situ) PMID:30951885; (Pharyngula:Prim-5, RNA in situ) PMID:30951885; 2 more
- aqp11: (Larval:Protruding-mouth, RNA in situ) PMID:30951885; (Pharyngula:Prim-5, RNA in situ) PMID:30951885; 3 more
- aqp12: (Pharyngula:Prim-25, RNA in situ) PMID:30951885; (Larval:Protruding-mouth, RNA in situ) PMID:30951885; 5 more
- aqp1a.1: (Adult, western) PMID:20739606; (Adult, RT-PCR) PMID:20149227
- aqp1a.2: (Adult, RT-PCR) PMID:20149227
- aqp3a: (Adult, RT-PCR) PMID:20149227
- aqp4: (Adult, RT-PCR) PMID:20149227; (Adult, RT-PCR) PMID:20853506
- aqp7: (Pharyngula:Prim-5, RNA in situ) PMID:30951885; (Hatching:Long-pec, RNA in situ) PMID:30951885; 2 more
- aqp8b: (Adult, RT-PCR) PMID:20149227
- aqp9a: (Hatching:Long-pec, RNA in situ) PMID:30951885; (Larval:Day 4, RNA in situ) PMID:30951885; 4 more
- aqp9b: (Adult, RT-PCR) PMID:19939263
- ar: (Larval:Day 5, RNA in situ) PMID:30520733; (Adult, RT-PCR) PMID:31792362; 2 more
- arf1: (Hatching:Long-pec, RNA in situ) PMID:19320994; (Larval:Protruding-mouth, RNA in situ) PMID:19320994; 5 more
- arf3a: (Adult, RT-PCR) PMID:34236575
- arf4b: (Larval:Protruding-mouth, RNA in situ) PMID:23458150
- arfgef1: (Pharyngula:Prim-5, RNA in situ) PMID:31199673; (Hatching:Long-pec, RNA in situ) PMID:31199673; 1 more
- arfgef2 (ARF guanine nucleotide exchange factor 2): (Hatching:Long-pec, RNA in situ) PMID:31199673; (Pharyngula:Prim-25, RNA in situ) PMID:31199673; 1 more
- arg2: (Adult, RT-PCR) PMID:34236575
- arglu1a: (Hatching:Long-pec, RNA in situ) PMID:30698747; (Pharyngula:Prim-5, RNA in situ) PMID:30698747
- arglu1b: (Pharyngula:Prim-5, RNA in situ) PMID:30698747; (Hatching:Long-pec, RNA in situ) PMID:30698747
- arhgap1: (Pharyngula:High-pec, RNA in situ); (Larval:Day 5, RNA in situ); 1 more
- arhgap17a: (Hatching:Long-pec, RNA in situ); (Pharyngula:High-pec, RNA in situ)
- arhgap19: (Larval:Day 5, RNA in situ) PMID:41086021; (Larval:Protruding-mouth, RNA in situ) PMID:41086021
- arhgap39: (Hatching:Long-pec, RNA in situ); (Pharyngula:High-pec, RNA in situ)
- arhgef10: (Larval:Day 5, RT-PCR) PMID:35078560
- arhgef17: (Pharyngula:Prim-5, RNA in situ) PMID:29997225; (Larval:Protruding-mouth, RNA in situ) PMID:29997225; 1 more
- arhgef7b: (Pharyngula:Prim-15, RNA in situ) PMID:17573532
- arhgef9a: (Adult, RNA-seq) PMID:34083748
- arl15b: (Adult, RT-PCR) PMID:29093028
- arl4aa: (Adult, RT-PCR) PMID:32220330
- arl6: (Adult, RT-PCR) PMID:20333246
- arl6ip1: (Hatching:Long-pec, RNA in situ) PMID:19097054; (Pharyngula:Prim-5, RNA in situ) PMID:19097054; 1 more
- arnt2: (Pharyngula:Prim-5, RNA in situ) PMID:19234064; (Pharyngula:Prim-5, RNA in situ) PMID:12151636; 2 more
- asah1a: (Adult, RT-PCR) PMID:40305757; (Adult, RT-PCR) PMID:35315333
- asah1b: (Adult, RT-PCR) PMID:40305757; (Adult, RT-PCR) PMID:35315333
- asb11: (Adult, RT-PCR) PMID:22512762
- asb2b: (Pharyngula:Prim-25, RNA in situ); (Hatching:Long-pec, RNA in situ); 2 more
- ascl1a (achaete-scute family bHLH transcription factor 1a): (Segmentation:10-13 somites, RNA in situ); (Segmentation:14-19 somites, RNA in situ) PMID:16531401; 9 more
- ascl1b: (Segmentation:26+ somites, RNA in situ) PMID:23667670; (Pharyngula:Prim-5, RNA in situ) PMID:20174467
- asgr1a: (Adult, RT-PCR) PMID:31689552
- asic1a: (Adult, western) PMID:25446097; (Adult, RT-PCR) PMID:25446097
- asic2: (Adult, western) PMID:25585988; (Adult, RT-PCR) PMID:25585988
- asic4b: (Adult, western) PMID:25585988; (Adult, RT-PCR) PMID:25585988
- asip1: (Adult, RT-PCR) PMID:25469713
- asip2b: (Adult, RT-PCR) PMID:28317906; (Adult, RT-PCR) PMID:20980662
- asl: (Pharyngula:Prim-15, RNA in situ) PMID:23576614
- asmt: (Adult, RT-PCR) PMID:27179881; (Adult, RT-PCR) PMID:35233929
- asphd1: (Pharyngula:Prim-5, RNA in situ) PMID:22566537
- aspm: (Larval:Protruding-mouth, RNA in situ) PMID:24153002
- ass1: (Pharyngula:Prim-15, RNA in situ) PMID:23576614
- asxl1: (Pharyngula:Prim-25, RNA in situ) PMID:33483612; (Larval:Day 5, RT-PCR) PMID:32522152; 3 more
- atad5b: (Adult, RT-PCR) PMID:30508673
- atcaya: (Adult, RT-PCR) PMID:26343454
- atf2: (Adult, RT-PCR) PMID:37065761; (Adult, RNA-seq) PMID:37065761
- atf3: (Larval:Protruding-mouth, RNA in situ) PMID:23458150
- atf4b: (Larval:Day 5, RT-PCR) PMID:41186735; (Adult, RT-PCR) PMID:26227973
- atf5a: (Adult, RT-PCR) PMID:35226401
- atf5b: (Adult, RT-PCR) PMID:35226401
- atf6: (Adult, RT-PCR) PMID:25814654
- atg12: (Adult, RT-PCR) PMID:28924380
- atg3: (Adult, RT-PCR) PMID:28924380
- atg4b: (Adult, RT-PCR) PMID:28924380
- atg5: (Adult, RT-PCR) PMID:28924380
- atg7: (Adult, RT-PCR) PMID:28924380
- atic: (Adult, RT-PCR) PMID:25714999
- atl1: (Adult, RT-PCR) PMID:32315314; (Pharyngula:Prim-25, RNA in situ) PMID:20935645
- atm: (Segmentation:26+ somites, RNA in situ) PMID:15743681
- atoh1b: (Pharyngula:Prim-5, RNA in situ) PMID:29945667
- atoh8: (Hatching:Long-pec, RNA in situ) PMID:20532172
- atp13a2: (Hatching:Long-pec, RNA in situ) PMID:23123961; (Adult, RT-PCR) PMID:32954262; 3 more
- atp1a1a.1: (Segmentation:20-25 somites, RNA in situ); (Hatching:Long-pec, RNA in situ); 7 more
- atp1a2a: (Pharyngula:Prim-15, RNA in situ) PMID:23097043
- atp1a3a: (Hatching:Pec-fin, RNA in situ) PMID:23400780
- atp1a3b: (Hatching:Pec-fin, RNA in situ) PMID:23400780
- atp1b2a: (Larval:Protruding-mouth, RNA in situ); (Segmentation:14-19 somites, RNA in situ); 3 more
- atp1b3a: (Adult, northern) PMID:8951667; (Larval:Protruding-mouth, RNA in situ) PMID:8951667
- atp1b3b: (Hatching:Long-pec, RNA in situ); (Larval:Day 5, RNA in situ); 2 more
- atp2b1a (ATPase plasma membrane Ca2+ transporting 1a): (Larval:Protruding-mouth, RNA in situ); (Larval:Day 5, RNA in situ); 3 more
- atp2b2: (Adult, RT-PCR) PMID:17915033
- atp2b3a: (Adult, RT-PCR) PMID:17915033
- atp2b3b: (Adult, RT-PCR) PMID:17915033
- atp2b4: (Adult, RT-PCR) PMID:17915033
- atp5f1a: (Adult, mass spec) PMID:24123299; (Larval:Protruding-mouth, RNA in situ) PMID:22465854; 3 more
- atp5f1b (ATP synthase F1 subunit beta): (Adult, RT-PCR) PMID:22507199
- atp5po: (Larval:Day 4, RNA in situ) PMID:38128843; (Larval:Protruding-mouth, RNA in situ) PMID:38128843; 2 more
- atp6ap1b: (Pharyngula:Prim-5, RNA in situ) PMID:26254189; (Pharyngula:Prim-5, RNA in situ) PMID:18836173; 1 more
- atp6ap2: (Larval:Day 5, RNA in situ)
- atp6v0ca: (Adult, RT-PCR) PMID:23375000
- atp6v0cb: (Pharyngula:Prim-25, RNA in situ); (Pharyngula:Prim-5, RNA in situ); 6 more
- atp6v0d1: (Pharyngula:Prim-5, RNA in situ) PMID:18836173; (Adult, RT-PCR) PMID:23375000
- atp6v1e1b: (Adult, RT-PCR) PMID:23375000
- atp6v1h: (Adult, RT-PCR) PMID:23375000
- atxn1a: (Adult, RT-PCR) PMID:34768779
- atxn1b: (Adult, RT-PCR) PMID:34768779
- atxn1l: (Adult, RT-PCR) PMID:34768779
- atxn3: (Pharyngula:Prim-5, RNA in situ) PMID:33176149
- atxn7: (Adult, RT-PCR) PMID:23226359; (Larval:Protruding-mouth, RNA in situ) PMID:30445451; 4 more
- aurka: (Segmentation:14-19 somites, RNA in situ) PMID:23351126; (Pharyngula:Prim-5, RNA in situ) PMID:23351126; 1 more
- aurkb: (Pharyngula:Prim-5, RNA in situ) PMID:38850245
- auts2a: (Pharyngula:Prim-5, RNA in situ) PMID:28626003; (Hatching:Long-pec, RNA in situ) PMID:23349641
- avd: (Adult, RT-PCR) PMID:24204770
- avp: (Adult, RT-PCR) PMID:34188220; (Adult, RT-PCR) PMID:32246073; 2 more
- avpr1aa: (Hatching:Long-pec, RNA in situ) PMID:23830982; (Adult, RT-PCR) PMID:41465365
- avpr1ab (arginine vasopressin receptor 1Ab): (Adult, RT-PCR) PMID:41465365; (Hatching:Long-pec, RNA in situ) PMID:23830982
- avpr2aa: (Adult, RT-PCR) PMID:41465365
- avpr2ab: (Adult, RT-PCR) PMID:41465365
- avpr2l: (Adult, RT-PCR) PMID:41465365
- axin2: (Pharyngula:Prim-5, RNA in situ) PMID:28448525; (Hatching:Pec-fin, RNA in situ) PMID:28860541; 4 more
- b3glcta: (Hatching:Long-pec, RNA in situ) PMID:28926587; (Pharyngula:Prim-5, RNA in situ) PMID:28926587; 2 more
- b3glctb: (Larval:Day 5, RNA in situ) PMID:28926587; (Hatching:Long-pec, RNA in situ) PMID:28926587; 2 more
- b4galt5: (Adult, RT-PCR) PMID:40305757
- bace1: (Adult, RT-PCR) PMID:22045484
- bada: (Larval:Day 5, RT-PCR) PMID:41186735
- badb: (Adult, RT-PCR) PMID:12727206
- bap1: (Hatching:Long-pec, RNA in situ) PMID:32848183
- barhl1b (BarH like homeobox 1b): (Hatching:Long-pec, RNA in situ) PMID:22103894; (Pharyngula:Prim-15, RNA in situ) PMID:22103894
- baxa: (Adult, RT-PCR) PMID:31446160; (Adult, RT-PCR) PMID:16799861; 3 more
- bbc3: (Adult, RT-PCR) PMID:16888646
- bbs7: (Pharyngula:Prim-25, RNA in situ) PMID:16399798; (Hatching:Long-pec, RNA in situ) PMID:16399798
- bbs9: (Hatching:Long-pec, RNA in situ) PMID:22479622
- bcas3: (Pharyngula:Prim-25, RNA in situ) PMID:40481608; (Adult, RT-PCR) PMID:40481608; 2 more
- bcl2a: (Larval:Day 5, RT-PCR) PMID:41186735; (Adult, RT-PCR) PMID:31446160; 3 more
- bcl2b: (Larval:Day 5, RT-PCR) PMID:41186735
- bcl2l1: (Adult, RT-PCR) PMID:16888646; (Larval:Protruding-mouth, RNA in situ) PMID:22537491
- bdkrb1: (Adult, RT-PCR) PMID:12049646
- bdnf: (Pharyngula:Prim-25, RNA in situ); (Larval:Day 4, RNA in situ) PMID:9641529; 13 more
- becn1: (Hatching:Long-pec, RNA in situ) PMID:31823348; (Adult, RT-PCR) PMID:28924380
- bhlhe22: (Pharyngula:Prim-25, RNA in situ); (Hatching:Long-pec, RNA in situ)
- bicdl1: (Larval:Day 4, RNA in situ) PMID:20360680; (Hatching:Long-pec, RNA in situ) PMID:20360680; 1 more
- bida: (Adult, RT-PCR) PMID:16888646
- birc5a: (Pharyngula:Prim-5, RNA in situ) PMID:17511868; (Hatching:Long-pec, RNA in situ) PMID:17511868
- birc5b: (Segmentation:20-25 somites, RNA in situ) PMID:19323830; (Pharyngula:Prim-5, RNA in situ) PMID:19323830; 4 more
- birc6-as2: (Pharyngula:Prim-5, RNA in situ) PMID:22196729; (Larval:Protruding-mouth, RNA in situ) PMID:22196729
- bloc1s1: (Larval:Protruding-mouth, RNA in situ) PMID:29339408
- blvra: (Adult, RT-PCR) PMID:27671773
- blvrb: (Adult, RT-PCR) PMID:27671773
- bmal1b: (Larval:Day 5, RT-PCR) PMID:25544291
- bmerb1: (Juvenile:Days 45-89, RT-PCR) PMID:32421859; (Larval:Days 7-13, RT-PCR) PMID:32421859; 4 more
- bmp15: (Adult, RT-PCR) PMID:16210364
- bmp16: (Adult, RT-PCR) PMID:26341094
- bmp2a: (Adult, RT-PCR) PMID:26341094
- bmp2b: (Adult, RT-PCR) PMID:26341094
- bmpr1bb: (Adult, RT-PCR) PMID:21775673
- bnc1: (Hatching:Long-pec, RNA in situ) PMID:19956727
- bnc2 (basonuclin zinc finger protein 2): (Segmentation:20-25 somites, RNA in situ) PMID:19956727; (Pharyngula:High-pec, RNA in situ) PMID:19956727; 7 more
- boc: (Hatching:Long-pec, RNA in situ) PMID:21115611
- boka: (Adult, RT-PCR) PMID:16888646
- bokb: (Adult, RT-PCR) PMID:16888646
- bpifcl: (Adult, RT-PCR) PMID:28801581; (Juvenile:Days 45-89, RT-PCR) PMID:28801581
- brca2: (Segmentation:14-19 somites, RNA in situ) PMID:19101574; (Larval:Protruding-mouth, RNA in situ) PMID:19101574; 2 more
- brd2a: (Pharyngula:Prim-5, immunohistochemistry) PMID:28549975; (Segmentation:14-19 somites, immunohistochemistry) PMID:28549975; 1 more
- brd2b: (Larval:Day 5, RNA in situ) PMID:18402692; (Pharyngula:Prim-5, RNA in situ) PMID:18402692
- brd8b (bromodomain containing 8b): (Larval:Protruding-mouth, RNA in situ) PMID:23458150
- brd9: (Adult, RT-PCR) PMID:17937501
- brinp1: (Adult, RT-PCR) PMID:25981450; (Pharyngula:Prim-5, RNA in situ) PMID:25981450
- brinp2: (Pharyngula:Prim-5, RNA in situ) PMID:25981450; (Adult, RT-PCR) PMID:25981450; 2 more
- brinp3a.1: (Adult, RT-PCR) PMID:25981450; (Pharyngula:Prim-5, RNA in situ) PMID:25981450
- brinp3a.2: (Pharyngula:Prim-5, RNA in situ) PMID:25981450; (Adult, RT-PCR) PMID:25981450; 2 more
- brinp3b: (Larval:Protruding-mouth, RNA in situ) PMID:25981450; (Adult, RT-PCR) PMID:25981450; 2 more
- brsk2a: (Juvenile:Days 30-44, RT-PCR) PMID:38003696; (Adult, RT-PCR) PMID:38003696; 2 more
- brsk2b: (Larval:Days 7-13, RT-PCR) PMID:38003696; (Larval:Day 5, RT-PCR) PMID:38003696; 2 more
- bscl2: (Adult, RT-PCR) PMID:32315314
- bsk146: (Adult, RT-PCR) PMID:16403448
- bsna: (Adult, RNA in situ) PMID:23173084
- bsnb: (Adult, RNA in situ) PMID:23173084
- bsx: (Larval:Day 4, RNA in situ) PMID:32581684; (Hatching:Long-pec, RNA in situ) PMID:32581684; 1 more
- btbd2a (BTB domain containing 2a): (Adult, RT-PCR) PMID:16936789
- btr22: (Adult, RT-PCR) PMID:25542153
- c1qa: (Adult, RT-PCR) PMID:20615881; (Adult, RT-PCR) PMID:35315333
- c1qb: (Adult, RT-PCR) PMID:20615881
- c1qc: (Adult, RT-PCR) PMID:20615881
- c1ql4l: (Pharyngula:Prim-5, immunohistochemistry) PMID:18514183; (Pharyngula:Prim-5, RNA in situ) PMID:18514183; 1 more
- c1qtnf4: (Pharyngula:Prim-5, RNA in situ) PMID:24366864; (Hatching:Long-pec, RNA in situ) PMID:24366864; 3 more
- c3a.1: (Adult, RT-PCR) PMID:32344037; (Adult, RT-PCR) PMID:24926798; 1 more
- c3a.2: (Adult, RT-PCR) PMID:36334699; (Adult, RT-PCR) PMID:24926798
- c3a.3: (Adult, RT-PCR) PMID:24926798
- c3a.4: (Adult, RT-PCR) PMID:24926798
- c3a.5: (Adult, RT-PCR) PMID:24926798
- c3a.6: (Adult, RT-PCR) PMID:24926798
- c3b.1 (complement C3b, tandem duplicate 1): (Adult, RT-PCR) PMID:24926798
- c3b.2: (Adult, RT-PCR) PMID:24926798
- c5: (Adult, RT-PCR) PMID:35315333
- c5ar1: (Adult, RT-PCR) PMID:35315333
- ca10a: (Pharyngula:Prim-25, RNA in situ) PMID:18322140; (Adult, RT-PCR) PMID:26218428
- ca10b: (Adult, RT-PCR) PMID:26218428
- ca14: (Pharyngula:Prim-25, RNA in situ) PMID:18322140
- ca15b: (Adult, RT-PCR) PMID:23174774
- ca16b: (Hatching:Long-pec, RNA in situ); (Larval:Protruding-mouth, RNA in situ); 1 more
- ca2: (Adult, RT-PCR) PMID:29738878; (Adult, RT-PCR) PMID:18322140; 1 more
- ca4a: (Adult, RT-PCR) PMID:18322140; (Larval:Days 7-13, RNA in situ) PMID:23565095; 1 more
- ca5a: (Pharyngula:Prim-25, RNA in situ) PMID:18322140
- ca6: (Pharyngula:Prim-25, RNA in situ) PMID:18322140; (Adult, RT-PCR) PMID:29230365
- ca7: (Pharyngula:Prim-25, RNA in situ) PMID:18322140
- ca8: (Adult, RT-PCR) PMID:23087022; (Larval:Days 7-13, RNA in situ) PMID:23565095
- ca9: (Pharyngula:Prim-25, RNA in situ) PMID:18322140; (Adult, RT-PCR) PMID:18945954
- cabp1a: (Larval:Day 5, RNA in situ); (Pharyngula:Prim-5, RNA in situ); 2 more
- cabp1b: (Hatching:Long-pec, RNA in situ) PMID:23341937
- cabp7b: (Larval:Protruding-mouth, RNA in situ) PMID:23341937
- cacna1ba: (Adult, RT-PCR) PMID:17937501
- cacnb1 (calcium voltage-gated channel auxiliary subunit beta 1): (Larval:Protruding-mouth, RNA in situ) PMID:16368137
- cacnb2a: (Pharyngula:Prim-5, RNA in situ) PMID:19035348; (Larval:Protruding-mouth, RNA in situ) PMID:19035348; 1 more
- cacnb2b: (Hatching:Long-pec, RNA in situ) PMID:19035348; (Adult, RT-PCR) PMID:18419826
- cacnb3a: (Larval:Protruding-mouth, RNA in situ) PMID:19035348; (Hatching:Long-pec, RNA in situ) PMID:19035348
- cacnb4a: (Hatching:Long-pec, RNA in situ) PMID:19035348; (Larval:Protruding-mouth, RNA in situ) PMID:19035348; 1 more
- cacnb4b: (Adult, RT-PCR) PMID:18682574; (Larval:Protruding-mouth, RNA in situ) PMID:19035348; 2 more
- cacng2a: (Adult, RT-PCR) PMID:26178704
- cacng2b (calcium voltage-gated channel auxiliary subunit gamma 2b): (Adult, RT-PCR) PMID:26178704
- cad: (Hatching:Long-pec, RNA in situ) PMID:23737474
- cadps2: (Juvenile:Days 30-44, RT-PCR) PMID:24046318

Identifier: ZFA:0000008
Parent terms: is a anatomical entity; is a cavitated compound organ; part of central nervous system
Child terms with annotated genes: hindbrain (2425); midbrain hindbrain boundary (528); brain vasculature (39); forebrain (3141); midbrain (2522); choroidal fissure (38); forebrain midbrain boundary (24); choroid plexus (13); cephalic flexure (1); supraoptic tract (4); brain nucleus (462); granule cell (41)
